# positive regulation of mRNA 3'-end processing (GO:0031442)

Organism: Mus musculus
Source: miEAA, GO Annotations indirect mature

microRNAs (3):
- mmu-miR-17-5p
- mmu-miR-199a-5p
- mmu-miR-9-5p
